# tarsal-carpal coalition syndrome

Organism: Rattus norvegicus
Source: Alliance of Genome Resources disease annotations
Evidence codes: IEA electronic annotation

A dysostosis that is characterized by fusion of the carpals, tarsals, and phalanges, short first metacarpals causing brachydactyly; and humeroradial fusion.

Associated genes (1):
- Nog (noggin): implicated via orthology, IEA based on NOG (Hsa)

Identifier: DOID:0050789
Synonyms: NOG-related symphalangism spectrum disorder; TCC
Parent terms: is a autosomal dominant disease; is a syndactyly; is a synostosis; is a ankylosis; is a auditory system disease; is a Congenital Foot Deformities; is a Congenital Hand Deformities; is a hyperopia
